Compounds and their targets, DGIdb
Organism: Homo sapiens
Each line gives the genes, then the name.

C3AR1 (agonist; GuideToPharmacology) -> EU-DTPA-HC3A
C3AR1 (agonist; GuideToPharmacology) -> C3A
C3AR1 (agonist; GuideToPharmacology); C5AR1 (agonist; GuideToPharmacology) -> YSFKPMPLAR
C3AR1 (inhibitor; DTC, GuideToPharmacology) -> SB290157
C3AR1 (inhibitor; GuideToPharmacology) -> JR14A
C3AR1 (inhibitor; GuideToPharmacology) -> COMPOUND 4 [PMID: 25259874]
C3AR1 (inhibitor; GuideToPharmacology) -> FLTCHAAR
C5 (TdgClinicalTrial) -> AVACINCAPTAD PEGOL
C5 (binder; ChEMBL) -> TESIDOLUMAB
C5 (inhibitor; ChEMBL) -> VILOBELIMAB
C5 (inhibitor; ChEMBL) -> OLENDALIZUMAB
C5 (inhibitor; ChEMBL) -> PEXELIZUMAB
C5 (inhibitor; ChEMBL) -> CROVALIMAB
C5 (inhibitor; ChEMBL) -> POZELIMAB
C5AR1 (agonist; GuideToPharmacology) -> RIBOSOMAL PROTEIN S19
C5AR1 (agonist; GuideToPharmacology) -> BM221
C5AR1 (agonist; GuideToPharmacology) -> NDT9513727
C5AR1 (agonist; GuideToPharmacology) -> LACTOMEDIN 1
C5AR1 (agonist; GuideToPharmacology) -> BM213
C5AR1 (agonist; GuideToPharmacology) -> N-METHYL-PHE-LYS-PRO-D-CHA-CHA-D-ARG-CO2H
C5AR1 (agonist; GuideToPharmacology); C5AR2 (agonist; GuideToPharmacology) -> EU-DTPA-[SER27, NLE70]HC5A
C5AR1 (agonist; GuideToPharmacology); C5AR2 (agonist; GuideToPharmacology) -> [125I]C5A (HUMAN)
C5AR1 (inhibitor; ChEMBL) -> AVDORALIMAB
C5AR1 (inhibitor; ChEMBL, GuideToPharmacology, TTD, TdgClinicalTrial) -> AVACOPAN
C5AR1 (inhibitor; GuideToPharmacology) -> DF3016A
C5AR1 (inhibitor; GuideToPharmacology) -> RPR121154
C5AR1 (inhibitor; GuideToPharmacology) -> ACT-1014-6470
C5AR1 (inhibitor; GuideToPharmacology) -> PMX205
C5AR1 (inhibitor; GuideToPharmacology) -> CHIPS
C5AR1 (inhibitor; GuideToPharmacology) -> ACPHE-ORN-PRO-D-CHA-TRP-ARG
C5AR1 (inhibitor; GuideToPharmacology) -> DF2593A
C5AR1 (inhibitor; GuideToPharmacology) -> C089
C5AR1 (inhibitor; GuideToPharmacology) -> L-156,602
C5AR1 (inhibitor; GuideToPharmacology) -> JPE1375
C5AR1 (inhibitor; GuideToPharmacology) -> N-METHYL-PHE-LYS-PRO-D-CHA-TRP-D-ARG-CO2H
C5AR1 (inhibitor; GuideToPharmacology) -> W54011
C5AR1 (inhibitor; GuideToPharmacology) -> NDT9520492
C5AR2 (agonist; GuideToPharmacology) -> P59 [PMID: 27108698]
C5AR2 (agonist; GuideToPharmacology) -> C5A HEXAPEPTIDE ANALOGUE
C5AR2 (agonist; GuideToPharmacology) -> C5APEP
